# HOXC6 (homeobox C6)

Organism: Homo sapiens
Source: ChEA3 tissue library, all tissues
Content: genes co-expressed with the factor in samples of this tissue

Co-expressed genes (300):
HOXC9, HOXC8, KCNK6, RP13-492C18.2, HOXC4, ANKRD34B, C12orf75, HS3ST3A1, RP11-420L9.2, SNX21, CLDN16, NPM1P27, LTBR, HOXC10, ANKRD20A11P, YIPF4, HS3ST6, PRR13P5, HOXC5, CTD-2062F14.2, IBA57, IER2, GOLGA2P10, SRGAP1, FTO,
IER5L, MYO1C, GPAT4, FEM1A, MNX1, RAI1, CASZ1, AC009336.19, AP2A2, ADAMTS1, NBEAP3, SLC22A20P, HOXC11, GOLGB1, EMC3-AS1, SYCE1, RRP1, MRGBP, ESR1, GDF15, TBX1, EPN1, HOXB8, PPARG, IGFBP3,
NEDD4, AKT1S1, RP11-484L7.1, PDE9A, SFTA2, ZBTB7A, SMAD6, KCNK12, TMEM45A, RP5-928E24.4, HOXB6, USP29, RTL8B, BBS5, ORAI2, TOB2, TBC1D8B, HOXB9, LAMC1, TTL, SLC35E3, AC138645.2, LDHBP1, NFIC, DYNC2I2,
DNAJB12, CFAP251, PLXNA3, MIPOL1, COG8, USP8, AKT2, CYB5R3, MAVS, RHOV, MFN1, TBX2, HOXD10, CSNK1E, HOXA5, HOXC13, R3HCC1, POLR2J3, DDX54, DUXAP9, SDR16C6P, TRIOBP, NUBPL, SIX1, SAMD4B,
ANKRD52, PTPN14, HNRNPA1P18, PCSK7, HOXB3, FBXO17, YIPF2, SLC22A5, TRIM33, LCN2, CCDC170, PRRX2, HOXC12, BRIP1, ACIN1, RCC1L, TWIST2, HOXD4, SYT12, CDKN2A, ERGIC1, HOXD9, RPL29P33, HDLBP, MXRA8,
HGH1, MED18, DUS1L, RP11-329N22.2, GOLGA4, PTMS, ATF6, MBD3, SPPL2A, FOXC1, NABP1, SETD7, ARHGEF10, IRAK1, KIF1C, ADAMTSL1, INPPL1, LARP1, TRIM56, RASD1, GDNF, NFIX, SAMD11, RTN4RL2, PLXNB2,
IRX3, CFAP54, FGFRL1, FKBP10, PRRX1, VASN, ZNF493, TBX3, SYDE1, ITGBL1, LOX, AC079248.1, PGPEP1, RP11-47I22.4, AP000769.1, NKX3-1, TOP1, RNF122, POLR2J, SAPCD2, AKT1, CENPH, SPSB2, ZNF703, RCN3,
CEBPD, PTPN23, STEAP2, TFAP2A, SDF4, PRP4K, TBC1D9B, SCAND2P, CLIP1, RIN1, KCNK2, SNF8, NAA10, ACACA, CKAP4, ATAD3A, EIF4G1, FOXK1, BPNT1, HM13, RAD54L, INO80E, AMIGO2, CAVIN1, FBLN2,
HTATSF1P1, DVL1, RP11-24B13.2, HOXB13, COL6A1, CRTAP, HOXD13, ENTREP3, LRRC8E, FOXD1, SLC39A7, PIM3, KANK2, STC2, FZD2, SFT2D2, GPRC5C, WDR90, XG, CNOT12, HOXA4, NR2F2, LZTS2, UBE3C, PHLDA3,
LPAR3, ANKRD20A5P, LRRC41, CHPT1, HMGN1P14, BLOC1S6, RPAP2, NTNG1, TXN2, MEOX2, FXR2, SETD1A, VDAC1P8, FBF1, NHERF2, PRRC2A, PAX8, COL6A2, CHD3, SLC9A1, CLUH, FOLH1, HOXD11, KLHL21, MEMO1,
ABHD11, GREM1, B4GALT2, CDC42BPB, CD151, SCAMP4, SRM, RPS6KA5, ISLR, RPS6P21, HOXD8, FAM193A, ZNF282, WIZ, CDK16, SPON2, HOXA11, ATN1, PABPC4, JAG2, CENPB, CBX3, IRF2BPL, RP11-354K4.1, AP3D1,
COPZ2, ACTN4, NETO1, TIMP2, THAP7, LIMS3, DVL3, SCYL1, COL12A1, ARIH1, PIP5K1A, LRRC15, RP11-628J14.1, FAM50A, DRC10, LSR, UBE2M, MFAP5, FARP2, TIMM50, HOXD3, POLE, SRCAP, BX004987.1, CC2D1A
